# T cell, Thymus

Organism: Mus musculus
Source: CellMarker 2.0
Tissue: Thymus
Condition: normal

Marker genes (4):
- Cd3e (CD3 antigen, epsilon polypeptide): reported as CD3; experiment (PMID 8562871)
- Cd4 (CD4 antigen): experiment (PMID 8562871, 8917116)
- CD8: experiment (PMID 8562871, 8917116)
- MEL-14: experiment (PMID 1909300)

Cell Ontology: CL:0000084
Papers: Distribution of MEL-14+ cells in various lymphoid tissues. Immunobiology 1991 (PMID 1909300) | Changes in T-cell subpopulations in mice during prolonged experimental secondary infection with Echinococcus granulosus. Bioscience reports 1995 (PMID 8562871) | Monoclonal antibody LR-1 recognizes murine heat-stable antigen, a marker of antigen-presenting cells and developing hematopoietic cells. International archives of allergy and immunology 1996 (PMID 8917116)
